GO term: 5-formyltetrahydrofolate cyclo-ligase activity
Species: Escherichia coli K-12
Database: Gene Ontology annotations
Description: Catalysis of the reaction: 5-formyltetrahydrofolate + ATP = 5,10-methenyltetrahydrofolate + ADP + H+ + phosphate.
Identifier: GO:0030272
Parent terms: is a cyclo-ligase activity
Aspect: molecular function
Evidence codes: IBA biological aspect of ancestor; IEA electronic annotation; IMP mutant phenotype

Genes annotated directly (1):
- fau (5-formyltetrahydrofolate cyclo-ligase): enables, IMP PMID:20952389; IEA; IBA
